GO term: diolein transacylation activity
Species: Macaca mulatta
Database: Gene Ontology annotations
Description: Catalysis of the reaction: diolein + mono-olein = triolein + glycerol. Mono-olein, also known as mono-oleoylglycerol, is the monoglyceride formed from oleic acid, 9-octodecenoic acid; diolein is also known as dioleoylglycerol, and triolein as trioleoylglycerol and olein.
Identifier: GO:0051265
Synonyms: acyl-CoA-independent diolein transacylation; dioleoylglycerol O-acyltransferase activity; dioleoylglycerol transacylase activity; DOG transacylation
Parent terms: is a acylglycerol O-acyltransferase activity
Aspect: molecular function
Evidence codes: IBA biological aspect of ancestor; IEA electronic annotation

Genes annotated directly (4):
- PNPLA4 (patatin like phospholipase domain containing 4): enables, IEA; IBA
- PNPLA3 (patatin like phospholipase domain containing 3): enables, IBA; IEA
- PNPLA5 (patatin like phospholipase domain containing 5): enables, IBA
- PNPLA2 (patatin like phospholipase domain containing 2): enables, IBA; IEA
